Set: MP:0002335 decreased airway responsiveness
Species: Mus musculus
Database: Enrichr library MGI Mammalian Phenotype 2017
Set type: genes associated with a phenotype

Genes (17):
- Riox2 (ribosomal oxygenase 2)
- Ccr2 (C-C motif chemokine receptor 2)
- Ifng (interferon gamma)
- Kit (Kit proto-oncogene receptor tyrosine kinase)
- Il33 (interleukin 33)
- Il13ra1 (interleukin 13 receptor, alpha 1)
- Il5 (interleukin 5)
- Cox4i2 (cytochrome c oxidase subunit 4I2)
- Ltb4r1 (leukotriene B4 receptor 1)
- Ccr1 (C-C motif chemokine receptor 1)
- Adora3 (adenosine A3 receptor)
- Il10 (interleukin 10)
- Prkcq (protein kinase C, theta)
- Cxcr2 (C-X-C motif chemokine receptor 2)
- Il4 (interleukin 4)
- Ngfr (nerve growth factor receptor (TNFR superfamily, member 16))
- Il17rb (interleukin 17 receptor B)
